# bcg

Organism: Homo sapiens
Source: Harmonizome dataset GeneRIF Biological Term Annotations
Set type: biological term
Association: gene-biological term associations from literature-supported statements describing functions of genes
Measurement: association by literature curation

Genes (41):
ATP6V1H, CAMP, CD209, CD34, CXCL8, DEFB4A, ERBB2, FLOT1, FOXP3, HMGB1, IFNA1, IFNG, IFNGR1, IL10, IL12RB1, IL27, IL4, IL5, IL6, IRGM, ITPKC, LAMP2, MAPK14, MIR146A, MYD88,
NOD2, NPC1, PMF1, PPARG, PTGS2, PTPRN, RB1, SLC11A1, STX3, TLR2, TLR4, TLR9, TNF, TNFSF10, VEGFA, XRCC1
